GO term: actin cortical patch organization
Species: Mus musculus
Database: Gene Ontology annotations
Description: A process that is carried out at the cellular level and results in the assembly, arrangement of constituent parts, or disassembly of an actin cortical patch, a discrete actin-containing structure found at the plasma membrane in cells, at sites of endocytosis.
Identifier: GO:0044396
Synonyms: actin cortical patch organisation
Parent terms: is a cellular component organization; part of cortical actin cytoskeleton organization
Child terms with annotated genes: actin cortical patch assembly (1)
Aspect: biological process
Evidence codes: IBA biological aspect of ancestor

Genes annotated directly (3):
- Actr3 (ARP3 actin-related protein 3): involved in, IBA
- Arpc2 (actin related protein 2/3 complex, subunit 2): involved in, IBA
- Actr3b (ARP3 actin-related protein 3B): involved in, IBA

Further genes annotated to more specific terms (1):
- Coro1c (coronin, actin binding protein 1C)
